LRP12
Homo sapiens, miEAA, miRTarBase mature

microRNAs (23):
hsa-miR-5692a, hsa-miR-5093, hsa-miR-4796-3p, hsa-miR-4473, hsa-miR-636, hsa-miR-3609, hsa-miR-615-3p, hsa-miR-548p, hsa-miR-93-5p, hsa-miR-548ah-5p, hsa-miR-633, hsa-miR-526b-3p, hsa-miR-20b-5p, hsa-miR-302c-3p, hsa-miR-3688-3p, hsa-miR-520f-3p, hsa-miR-5011-5p, hsa-miR-106a-5p, hsa-miR-20a-5p, hsa-miR-519d-3p, hsa-miR-17-5p, hsa-miR-106b-5p, hsa-miR-512-3p
